GO term: positive regulation of granulocyte macrophage colony-stimulating factor production
Species: Canis lupus familiaris
Database: Gene Ontology annotations
Description: Any process that activates or increases the frequency, rate, or extent of granulocyte macrophage colony-stimulating factor production.
Identifier: GO:0032725
Synonyms: positive regulation of GM-CSF production; positive regulation of granulocyte macrophage colony stimulating factor production; up regulation of granulocyte macrophage colony-stimulating factor production; up-regulation of granulocyte macrophage colony-stimulating factor production; upregulation of granulocyte macrophage colony-stimulating factor production
Parent terms: is a positive regulation of cytokine production; is a regulation of granulocyte macrophage colony-stimulating factor production; is a positive regulation of protein metabolic process
Regulates: positively regulates granulocyte macrophage colony-stimulating factor production
Aspect: biological process
Evidence codes: IEA electronic annotation

Genes annotated directly: involved in, IEA (7):
TLR9, IL1B, IL23A, IL17D, CARD9, ISL1, IL12B
